hemostasis
Rattus norvegicus, Gene Ontology annotations

The stopping of bleeding (loss of body fluid) or the arrest of the circulation to an organ or part.

Identifier: GO:0007599
Parent terms: is a regulation of body fluid levels
Child terms with annotated genes: blood coagulation (127)
Aspect: biological process
Evidence codes: ISO sequence orthology

Genes annotated directly (1):
- Vwf (von Willebrand factor): acts upstream of or within, ISO | involved in, ISO

Genes annotated directly: acts upstream of or within, ISO (5):
- Anxa7 (annexin A7)
- Gp1ba (glycoprotein Ib platelet subunit alpha)
- Tspan18 (tetraspanin 18)
- Tspan32 (tetraspanin 32)
- Zfp385a (zinc finger protein 385A)

Further genes annotated to more specific terms (124):
Cd40lg, Angptl2, Itpr3, Tyro3, Gla, Adra2b, Treml1, Stxbp1, Rab27a, Klkb1, Serpind1, Fermt3, F5, Hrgl1, Lyst, Cfhr2, Tubb1, Serpina10, Dtnbp1, F12, Cfhr1, P2ry1, Angptl1, Thbd, F2rl2,
Proc, Mpig6b, Srf, Angptl6, Tspan9, F2r, Fgl2, Entpd2, Fgg, Pf4, Pdia2, Pik3cb, F2rl3, Wnt3a, AABR07028902.1, Ppial4d, Mertk, Gp6, Il10rb, Papss2, Adra2c, Cfhr2l1, Hnf4a, F13b, Fzd6,
Vkorc1, Axl, F2, P2ry12, Nbeal2, Pip5k1c, Gnas, F2rl1, F13a1, Apoh, Ptprj, Ptpn6, Ap3b1, Fgl1, Thbs1, Mmrn1, Slc7a11, Hps4, Lnpk, Stxbp3, Hps1, Gp9, Pdgfra, Bloc1s4, Fn1,
Angpt1, F11, Shh, Gata1, Pdia6, Ctsg, Gna13, Ppia, Hrg, Plek, Fgb, C1galt1c1, Ano6, Hps6, Itgb3, F10, Angpt4, P2rx1, Angptl4, Bloc1s3, Adra2a, Fga, F9, Serpine2, Rap2b,
Comp, Gp5, Pear1, F8, Pdia4, Plg, Gp1bb, Slc4a1, F7, Entpd1, Proz, Angpt2, Cfh, Pdia3, Ubash3b, Cfhr4, Hgfac, Slc6a4, Angptl7, Rasa3, Fbln1, Hps5, Gas6, F3
